# EPHA8 (EPH receptor A8)

Organism: Homo sapiens
Source: KEA3, ARCHS4.coexp library
Content: genes co-expressed with the kinase across public RNA-seq samples

Co-expressed genes (300):
ACOT7, ADGRA1, ADGRB1, ADGRL1, AGPAT4, ANKRD13B, ANO8, APC2, APLP1, ARHGAP33, ARVCF, ASNSP4, ATCAY, ATP7A, ATP8A2, AUTS2, B4GALNT4, BARHL2, BASP1, BCL2, BEGAIN, BEX1, BEX2, BRSK2, CABP7,
CACNA1H, CACNG7, CADPS, CALY, CAMK2N2, CAMKV, CAMSAP3, CARMIL3, CCDC136, CCDC184, CDK2AP2P2, CDK5R1, CDK5R2, CDKN1C, CECR2, CELF3, CELF4, CELF5, CELSR3, CENPV, CEP290, CERS1, CHRNA4, CHST8, CNIH2,
CNTN5, CRMP1, CSNK1E, CTXN1, CYTH2, DBNDD1, DCC, DENND6B, DIRAS1, DISP2, DISP3, DNER, DPYSL3, DPYSL4, DPYSL5, DRAXIN, DRD2, DTX3, DUSP8, DUX4L19, EBF3, ECE2, EFNA3, EFS, ELAVL2,
ELAVL3, ELAVL4, ELL, ENO2, EOMES, FAM171A1, FAM171A2, FAM193B, FAM219A, FAR2P3, FBLL1, FBRSL1, FBXL19, FNDC8, FRG2, FSD1, GABRB3, GALNT8, GAP43, GAPDHP53, GAREM2, GDAP1L1, GDF1, GDF11, GDI1,
GNG3, GNG4, GNG8, GOLGA2P7, GPC2, GPM6A, GPR153, GPRIN1, GPSM1, GRAMD4P7, GRIK5, GTF2F2P2, GTF2IP1, HES4, HMX1, HNRNPA1P40, IGHVIII-67-2, IGLON5, IGLVVI-22-1, IL21R, INA, INSM1, INSM2, ISLR2, KCNQ2,
KIAA0408, KIAA0513, KIF1A, KIF21B, KIF26A, KIF3A, KIF5C, KLC1, KLF2P4, KLHL29, LHFPL4, LHX2, LHX5, LINGO1, LMTK3, LOC102724560, LRP3, LRRC4B, MAB21L2, MAGED4B, MAGEF1, MANEAL, MAP1B, MAP6, MAPK8IP2,
MAPT, MARCKSL1, MATCAP1, MCRIP1, MDGA1, MEX3A, MGAT3, MGAT5B, MOAP1, MPP2, MPP3, MSANTD3-TMEFF1, MTCL3, MTND1P33, MTUS2, MYL6B, MYT1, NAA30, NACAD, NALF1, NAT14, NBEA, NCAM1, NDN, NDUFS5P3,
NEFL, NFASC, NHLH1, NIPSNAP1, NKAIN1, NLGN2, NPDC1, NR2F6, NRN1, NRXN2, NSG1, NSG2, NUS1P4, NXPH4, NYAP1, OAZ2, OR4K16P, OR52J2P, PCBP4, PCGF2, PELP1, PGM5P2, PHF21B, PLPPR3, PNMA6A,
PNMA8A, PODXL2, POU2F1, PPFIA3, PPM1L, PPP1R1A, PPP1R26, PPP1R26P2, PRR36, PRRT2, PRSS27, PTH2, PTMAP1, PTPRN2, PUS1, PVALEF, RAB3A, RAC3, RADIL, RALGPS1, RCOR2, REEP2, REXO1L2P, RIMS2, RIMS3,
RIMS4, RIOK3P1, RND2, RNF10, RNY4P13, RPS15AP38, RUFY3, SBK1, SCAMP5, SCN3B, SCRT1, SCRT2, SEMA6C, SEPTIN3, SERF1B, SEZ6L2, SLC6A3, SLITRK3, SMARCA4, SMIM10L2A, SMIM10L2B, SOX12, SRCIN1, SRRM3, SRRM4,
SSX13P, ST6GALNAC2P1, ST8SIA2, STMN2, STMN3, STMN4, STXBP1, SV2A, SV2C, SVBP, SYNGR3, SYT13, SYT3, SYT5, TAGLN3, TCAF1, TCOF1, TH, TLCD3B, TMEM121B, TMEM163, TMEM178B, TMEM179, TMEM198, TPSG1,
TRIM26BP, TRIM51G, TTC9B, TUBA1A, TUBB2A, TUBB2B, TUBB3, UCHL1, UNCX, VANGL2, VPS37D, WNK2, YBX1P5, ZCCHC12, ZDHHC11, ZFHX2, ZIC4, ZIC5, ZNF428, ZNF444P1, ZNF48, ZNF579, ZNF618, ZNF703, ZSCAN18
